Organism: Homo sapiens
Source: Probes & Drugs

Targets (10):
- PIK3C2A (phosphatidylinositol-4-phosphate 3-kinase catalytic subunit type 2 alpha): biochemical pActivity 4.8; cellular pActivity 4.8
- PI4KA (phosphatidylinositol 4-kinase alpha): biochemical pActivity 5.96
- PIK3CB (phosphatidylinositol-4,5-bisphosphate 3-kinase catalytic subunit beta): biochemical pActivity 6.23
- PIK3C2B (phosphatidylinositol-4-phosphate 3-kinase catalytic subunit type 2 beta): biochemical pActivity 6.85; cellular pActivity 4.85
- PI4KB (phosphatidylinositol 4-kinase beta): inhibitor; biochemical pActivity 7.72
- PIK3CG (phosphatidylinositol-4,5-bisphosphate 3-kinase catalytic subunit gamma): biochemical pActivity 7.8; cellular pActivity 7.77
- PIK3CA (phosphatidylinositol-4,5-bisphosphate 3-kinase catalytic subunit alpha): biochemical pActivity 7.41
- PIK3C3 (phosphatidylinositol 3-kinase catalytic subunit type 3): biochemical pActivity 6.51
- PRKDC (protein kinase, DNA-activated, catalytic subunit): biochemical pActivity 7.19
- PIK3CD (phosphatidylinositol-4,5-bisphosphate 3-kinase catalytic subunit delta): biochemical pActivity 7.11

Compound: PIK-93
